combined oxidative phosphorylation deficiency 57
Mus musculus, Alliance of Genome Resources disease annotations

A combined oxidative phosphorylation deficiency that has material basis in compound heterozygous or homozygous mutation in the CRLS1 gene on chromosome 20p12.

Identifier: DOID:0070430
Synonyms: COXPD57
Parent terms: is a autosomal recessive disease; is a combined oxidative phosphorylation deficiency
Evidence codes: IEA electronic annotation

Associated genes (1):
- Crls1 (cardiolipin synthase 1): implicated via orthology, IEA based on CRLS1 (Hsa)
